Organism: Dictyostelium discoideum
Source: Gene Ontology annotations
Aspect: molecular function
Evidence codes: IEA electronic annotation

Genes annotated directly (1):
- top3: enables, IEA

Further genes annotated to more specific terms (3):
top1, top2, top2mt

GO term: DNA topoisomerase activity
Catalysis of the transient cleavage and passage of individual DNA strands or double helices through one another, resulting a topological transformation in double-stranded DNA.
Identifier: GO:0003916
Parent terms: is a nucleic acid conformation isomerase activity; is a catalytic activity, acting on DNA
Child terms with annotated genes: DNA topoisomerase type I (single strand cut, ATP-independent) activity (2); DNA topoisomerase type II (double strand cut, ATP-hydrolyzing) activity (2)
